Set: N-acyltransferase activity
Species: Homo sapiens
Database: Harmonizome dataset GO Molecular Function Annotations 2023
Description: Catalysis of the transfer of an acyl group to a nitrogen atom on the acceptor molecule. (Gene Ontology, GO_0016410)
Link: http://amigo.geneontology.org/amigo/term/GO:0016410
Set type: molecular function
Association: gene-molecular function associations from curated gene annotations
Measurement: association by literature curation

Genes (38):
PLAAT5, GDF1, PLAAT2, CERS3, CERS5, CERS6, KAT5, NAA10, TGM2, GLYATL3, GLYATL2, SATL1, NMT2, BAAT, NAT14, GLYATL1B, SIRT1, NAA80, ESCO1, TLCD3B, PLAAT4, SLC38A2, SAT1, NAT10, NAT8B,
ESCO2, CERS4, GLYAT, PLAAT1, SIRT7, SMARCE1, CERS2, PLA2G4E, NAT8, PLAAT3, EP300, NMT1, GLYATL1
